# Leukomalacia

Organism: Homo sapiens
Source: Enrichr library Rare Diseases GeneRIF ARCHS4 Predictions
Set type: genes associated with a disease
Resource: https://www.ncbi.nlm.nih.gov/gene/about-generif

Genes (200):
A1CF, A2M, ABCC6, ABCG5, ABCG8, ABTB2, ACOD1, ACOX2, ACSL1, ACSL4, ACSM5, ADH1A, ADH6, ADORA2A, AFM, AGT, AGXT, AHSG, ALB, ALDH4A1, AMBP, AMPD3, ANG, ANGPTL3, APOA2,
APOA5, APOB, APOC1, APOC2, APOC3, APOC4-APOC2, APOH, APOM, ARG1, ARHGEF10L, ASGR1, ASGR2, BCL3, C1QC, C2, C2orf72, C3, C3P1, C4A, C4BPA, C5, C6, C8A, C8B, CASP5,
CCL3, CCL3L3, CCR5, CCRL2, CD274, CD40, CD68, CFB, CFHR5, CFI, CP, CPB2, CTSZ, CXCL3, CYP2C8, CYP2C9, CYP2D6, CYP2E1, CYP4A11, DHX58, DPYS, EHD1, EPOP, F11, F2,
F5, F9, FCAMR, FCGRT, FFAR3, FGA, FGB, FGG, FGL1, FLVCR2, FMO5, FTCD, G6PC1, GCKR, GJB1, GK, GLYCTK, GPR132, GPR84, GRAMD1A, GYS2, HAO1, HGD, HGFAC, HNF4A,
HNMT, HP, HPD, HPN, HPR, HPX, HSD17B6, ICAM1, IER3, IL10, IL1RN, IL27, INHBC, IRAK2, ITIH1, ITIH2, ITIH3, ITIH4, KMO, KNG1, LACTB, LILRB2, LILRB4, LILRB5, MAT1A,
MLXIPL, MMP19, MSC, MST1, MST1P2, MTND4P20, NEURL3, NFKB1, NFKB2, NINJ1, NIPAL4, NR1H4, NR1I2, OASL, ORM1, ORM2, OTC, PAH, PFKFB3, PLAUR, PLG, PROC, PRODH2, PTGS2, RNF19B,
RP4-608O15.3, RP5-966M1.6, SAA4, SDS, SEC16B, SELENOP, SEMA4G, SERPINA1, SERPINA11, SERPINA4, SERPINA5, SERPINA7, SERPINB2, SERPINC1, SERPIND1, SERPINF2, SIGLEC1, SLAMF1, SLAMF7, SLC13A5, SLC22A1, SLC22A7, SLC25A47, SLC2A2, SLC2A6,
SLC38A3, SLCO1B1, SMLR1, SOCS1, SOCS3, SOD2, SPHK1, SPSB1, SQOR, SRC, TDO2, TF, TICAM1, TNF, TNFAIP2, TNIP1, TNIP3, TRAF1, UGT1A4, UGT2B10, UGT2B7, UROC1, VTN, XXBAC-BPG116M5.17, ZC3H12A
